# Herpes simplex type 1 infection

Organism: Homo sapiens
Source: DisGeNET, all sources
Class: Disease or Syndrome

Score below 0.1, mostly text-mined (7):
AK1, DCT, ACKR1, RANBP2, TLR2, TRP-AGG2-6, TLR9

UMLS: C1318711
